# PMC10215985-DataSheet 1.xlsx-Sheet5-MET UP MET

Organism: Homo sapiens
Source: Enrichr library Rummagene kinases
Set type: gene sets mined from supplementary tables of open-access papers
Resource: https://rummagene.com/

Genes (15):
HPN CENPM VSTM2L SIM2 ALB PDLIM5 TRIB3 PTPRN2 RAC3 FAP SCD RAB3B F2 AMACR APOE

Study: PMC10215985
